# poly-purine tract binding (GO:0070717)

Organism: Caenorhabditis elegans
Source: WormEnrichr library Coexpression Predicted GO Molecular Function 2018
Set type: genes predicted for the term from their co-expression with genes already linked to it

Genes (200):
nkb-1 dot-1.1 hbl-1 unc-16 sup-26 sumv-2 hpo-11 vbh-1 cbp-1 arid-1 cam-1 ifg-1 C24A8.6 F14B4.1 hda-4 madd-2 npp-9 let-502 sea-2 F26A10.2 cst-2 dnbp-1 let-418 etr-1 kin-19
jmjd-3.1 mbk-2 ceh-27 skn-1 rsks-1 slo-1 npp-7 osg-1 cul-3 elt-1 syg-2 myrf-2 lat-1 R09E10.5 cmtr-1 lgl-1 ver-3 egl-30 mca-3 elc-1 efn-4 ssl-1 sut-2 asd-2 eel-1
pigw-1 sel-8 sam-10 mec-8 B0198.3 pdi-2 egl-27 aat-3 nrps-1 pcf-11 twk-11 tcer-1 zfp-1 sor-1 rga-9 daf-3 vab-10 wwp-1 rhgf-2 unc-11 ebp-1 magi-1 pros-1 gck-4 gck-3
vab-15 larp-1 zyg-8 rle-1 ntl-4 atf-2 nhl-2 hex-3 ebax-1 tat-5 rga-4 stau-1 ptrn-1 rab-11.1 eef-1A.2 pha-4 ttyh-1 tub-2 che-3 klp-20 mig-15 gld-2 thum-1 cdk-12 pifk-1A
src-1 lit-1 aqp-2 gap-2 sca-1 nsy-1 let-526 ldb-1 taf-6.2 gld-4 rin-1 phkb-1 let-19 rho-1 ptp-3 unc-51 par-1 dhhc-8 plx-1 gsk-3 snrp-200 lin-14 zfr-1 ttx-1 zfh-2
dlg-1 max-2 pac-1 nab-1 spk-1 pod-1 lin-17 egl-46 aex-3 csk-1 cyld-1 gsp-2 cpt-1 wnk-1 mys-2 dpy-27 mig-10 csnk-1 Y56A3A.2 lin-23 zyg-9 unc-116 math-33 tlk-1 hgap-1
vab-1 chd-3 dog-1 mep-1 siah-1 ama-1 ani-1 pqn-80 cdc-25.2 pop-1 set-16 unc-53 alg-2 sdc-3 set-26 epc-1 eya-1 pat-9 unc-60 laf-1 syd-1 F47G4.4 cyh-1 sqd-1 par-3
ceh-20 rga-2 dyn-1 dsh-1 mel-11 phm-2 unc-73 vps-15 scc-3 gex-2 cht-1 eps-8 pptr-1 cfi-1 syd-9 kin-4 alg-1 ark-1 hmp-1 hsp-3 grdn-1 sma-9 ima-3 daf-19 syd-2
